Gene list: ectopic
Species: Homo sapiens
Database: Harmonizome dataset Phosphosite Textmining Biological Term Annotations
Set type: biological term
Association: protein-biological term associations by occurrence of biological term in abstracts of publications describing phosphosite on protein
Measurement: association by text-mining

Genes (219):
RB1, COPS6, BACH2, TPD52, TSC2, MAPK1, ACADVL, ADAM17, DCX, CTNNB1, SRC, FUS, PPP1R2, VIM, BAD, PTEN, PRKAA1, CDC25A, FOXO3, TDP2, MARK2, KAT7, CTTN, GSK3B, NFATC4,
LCK, SPI1, COIL, POLR2A, TLE1, TP53, TARDBP, WWOX, CRYAB, TP63, CDC6, CDK2, ZNF622, PTK2, EZR, ATF2, PAWR, HIRA, MED1, RAF1, PAK1, CAV1, AKAP12, CDC20, CDK6,
PTK6, VDAC1, MAP3K5, GTF2I, LATS1, FOXG1, ASCL1, CEBPB, PPP1R12A, CDKN1B, LATS2, DPYSL2, KPNA2, FBXO5, MCM2, ESPL1, NANOG, SP1, VCP, HSF1, IKBKB, PKN1, JUN, BEX1, CELF1,
MAPK14, MAPK3, HIF1A, FOXO1, RPS6KA4, TERF1, CHEK2, ACACA, CD28, IRF8, STK3, SIRT1, CENPT, H2BC15, CFL1, CERT1, CCND1, BMP15, ATM, KRT8, ABL1, CDKN1C, CBLB, JAM2, YAP1,
NF2, KRT18, PPARA, STK17B, PRPF19, AR, PLK2, PLIN1, CDCA8, MAP3K11, FBXO31, ABI1, MAPK7, MAF, SNAI1, MTOR, FOSL1, OSBP, STAMBP, CREM, TCP1, RPS6KA1, HGS, MYL12B, NES,
MRPL10, MYB, RPS6KA3, STAT3, SGO1, EGFR, BASP1, PPARG, SMAD2, TRIP10, AURKAIP1, STK4, LRP1, BCAR1, PLK1, PHB2, STAT5A, PRKD1, MAPK8, NUSAP1, MAP3K7, CDK1, TBX21, CRMP1, RPS6KA5,
IFI16, MAPT, ESR1, RPS6, PRKCZ, RPS6KB1, CSNK1D, BRCA1, STAT1, RAPGEF1, BCL2L11, NUAK1, PLD2, NFKBIA, PAK2, MAP2K1, AKT1, H3C1, SHC1, KAT2A, CCND3, PIN1, CDH13, MCM7, DAB1,
CHEK1, PCNT, EIF4EBP1, SPIN1, ZAP70, BUB1, DLGAP5, SHOX, SNAP23, TAL1, KIT, PECAM1, SNRNP70, KRT20, NBN, H2BC3, RUNX2, CSF1R, EPHA4, CHUK, MPL, CREB1, PSTPIP1, HSPB1, PRKCD,
AURKA, RELA, MAPK9, CDC25B, TCF3, MYC, TAB1, NUDC, LYN, PXN, BIK, H3-3A, DAB2, H2AX, VASP, SMAD5, BCL2L12, LIME1, CCNE2
